# SP1 (Sp1 transcription factor) (part 9 of 9)

Organism: Homo sapiens
Source: GTRD 20.06
Method: at least one ChIP-seq meta-cluster of the factor in the promoter, -1000 to +100 bp from the transcription start site

Bound genes, continued:
ST6GALNAC4 ENSG00000230882 ANXA8L1 ARMH4 H2BC11 RPL10P16 ACHE INTS13 RTP3 ENSG00000261439 SIN3A FOSL2-AS1 KRTAP5-14P VAMP4 ENSG00000166848 DHRS2 AKAP1 LOC107984948 FAM178B UQCRC1 PLAGL2 IL12A DPY19L2 SHISAL2B ENSG00000259826
ENSG00000233730 EEF1A1P45 MS4A6A AL662797.1 MARS1 MARCHF3 AF127936.1 FNIP2 ZNF547 ENSG00000183929 ENSG00000253884 EAF2 DAGLA DENND10 KRTAP12-5P CYP4F8 GDF7 NPR3 USF3 TOR3A RAB17-DT KCNH4 MBOAT7 AC009542.1 ENSG00000275386
AL139099.4 MYH9-DT AC005262.2 KEAP1 TMPRSS12 ENSG00000283366 PNMA3 CX3CL1 DIRAS2 SPC24 SNORD10 ATAD5 FMO2 TBC1D12 LIN7B ENSG00000259280 SNTG2 RPL21P18 TMEM87A RGS17 TMEM196 RBIS LPXN RPL26P32 ARL14EPP1
ENSG00000232352 MORC4 CYSRT1 NR4A1 STAG1 SBK1 SBDS ZUP1 AL118558.3 RGMB ENSG00000239831 CCDC152 EOGT SDR16C5 RFFL ENSG00000258628 LINC00639 ENSG00000259763 ENSG00000231441 REG4 DIRAS3 MMP23B CDHR5 COQ5 MYO7A
ENSG00000247317 RASAL2-AS1 PANX2 N4BP2L2 ENSG00000273472 LOC105370455 OPLAH MRPS31 TRAPPC1 AC015563.1 RAB9A PSMC1 MYL6 MIR132 MIR202HG POM121L9P MIR1260B SIPA1 MCMBP ERGIC1 ENSG00000258425 KALRN ENSG00000240050 ATG12 BLACE
COL24A1 PI16 FGF13-AS1 SUGP1 CRIP3 TMEM272 RF02164 TTLL7-IT1 H1-5 HS3ST3A1 XPO7 ENSG00000280151 HAUS8 PRMT3 FOXS1 AC069285.2 CRELD1 C5orf22 NEDD1 ENSG00000218890 ZNF583 ENSG00000251357 TTLL3 APCDD1L CACNB2
REEP6 EXOC3 ENSG00000259753 PKD2L1 CENPA AQP6 GBP3 ZBTB7B RNF111 MIR3678 BCL2 TNFRSF8 WDR46 ENSG00000221571 MRPL9 CLDN14 AC108058.1 CIMIP1 MIR2276 ENSG00000265853 CYP20A1 AL354861.3 LOC124905176 ADAMTS5 MIR4519
MROH7 TEDC1 MYNN AC104534.1 ENSG00000239556 ADM2 ENSG00000280087 ARHGAP40 ENSG00000259738 METTL14 SYTL3 TAF2 LOC124900270 SLC18A3 GAS6-DT COL18A1-AS2 NPAS4 PRSS8 KLHDC7A ENSG00000241907 PIGM NKX3-1 NBEAP2 RBM27-POU4F3 PDCD7
FLAD1 MIR486-1 PGM3 FH LINC01502 TNIP1 NDUFS4 FUT6 TMEM52B NOX4 NOC4L ENSG00000275871 RAD51 RN7SL386P SLC16A1 SDHAP3 HTR2C AP000553.2 JAGN1 SAXO2 SRGN CAPSL-DT RPS2P52 DLX5 NAV2-AS4
MIR6846 LOC105371200 MTND5P1 TRIM26 PILRA NAPA AC044873.1 MICU3 RBBP5 ENSG00000260233 THAP6 ZNF852 ENSG00000249600 ENTPD7 HLA-E AAMDC DNPEP SNAI2 ZNF418 ZNF493 KSR1 MKNK1 HIBADH MIR155HG AL031848.1
ENSG00000249986 ENSG00000249572 TRIM65 ENSG00000259296 FOXL2NB MMD ENSG00000269304 GALNT7-DT NRDC AC074011.1 GRHL1 ENSG00000253227 P3H1 TRAPPC6A TCF15 AL450992.1 ENSG00000257135 LINC00261 ENSG00000261886 PXMP4 NDUFV2 AC008060.2 AL512625.2 ENSG00000268518 ERC2
TFAP2E NGF ENSG00000250068 AC007787.1 PNRC1 AL121612.1 ENSG00000273784 ACP1 LINC01300 CARD8-AS1 RAET1G CPB2-AS1 TPRA1 ZNF717 AC008543.5 CALCR POP1 LINC02454 TMEM170B CDK1 TRIP11 AC074286.1 TRIM11 NUBP2 DNAJC28
MIER2 CRTC1 SLC26A1 ENSG00000245750 MSLN ESYT3 TMX2 SLC38A1 E2F6 RN7SL733P ENSG00000230043 ENSG00000276859 LINC01471 SERF2 RAX PPP6R2 GRB2 MCTS2 LAMP2 TTR SLC30A6-DT TMEM51 ENSG00000275915 ENSG00000249673 AC009055.2
RNA5S17 LPP-AS2 RAP1B Z99943.1 LINC02716 HMG20A WDR54 BYSL GALNS C1orf21-DT HLA-B NUPR2 AL353803.5 DNAAF3 RPA3 ITGAE MNAT1 ATPAF2 ZNF554 GSE1-AS1 RPL10 NDUFV3 FOXJ2 AHCY TRPC4AP
LINC01140 ATF7 C5orf34 AC243960.1 RPLP0P2 ENSG00000281010 SPATA16 GCNT1 SBNO1 JAML AC137590.1 KCNS2 WFIKKN2 ENSG00000260101 ZNF692-DT ZNHIT1 SLCO2A1 RPL14P1 RAB1A HDHD5-AS1 LINC01956 STUB1 KYAT3 LINC02907 RRBP1
TXLNGY AC104758.2 NFATC2 ENSG00000231840 POLG2 ENSG00000251624 RNA5SP19 SNORD84 AC108037.1 C1orf105 ENSG00000198454 CHMP5 DIAPH2 AGO2 AC002553.1 CCZ1B TSPOAP1 FAM20B FAM228A PROX1-AS1 FARSB H4C6 RPL36 ITGA9 ZNF839
GNAZ TTC9C HMBOX1 SEMA6C CHAF1A ACOT8 PUM1 ENSG00000215572 ENSG00000148362 SLC18B1 H2BC16P IL31 NUS1 MIR6737 CNIH2 ZNF628 CLTB SLC17A5 AHI1 NAA30 DRC9 POLN RASSF10 CILP Z69720.1
ENSG00000214269 AC087749.2 AP000345.2 TMEM229B AQP5 DKK3 RSPH6A AL358790.1 NTMT1 BEND5 ENSG00000272647 ZBTB8A STMN4 ENSG00000257097 AP000757.2 ZNF282 TUSC2 POGLUT2 PWWP2A CTSA POTEE CDCA3 UBAP2L COMMD1 GSTCD
SYT12 NEMF GBA2 INPP1 MAPT ENSG00000232788 NAAA NLK TFG CALM1 MRPL4 TCEA2 VWA1 GFER PPP1R36 FXYD6-AS1 RFXANK ZNF562 SERPINA3 AC055717.2 HEIH FANCI ENSG00000246898 GEN1 SEPTIN7P2
WNT6 GMEB2 TSLIG2 RPS7 TRBJ2-4 STH ARSK PARN WDR87 MIR1276 BLMH LINC02074 AC027801.4 ENSG00000229989 SLC7A9 ATF1 AC092171.4 KRTAP10-5 ENSG00000228404 AC012291.2 ANKAR MISP3 RAD51B ACTG1 AC124067.4
POLR1F ENSG00000236816 LINC03125 IKZF4 ENSG00000224093 TMEM11-DT AL353052.2 SOX7 DIXDC1 LINC02470 HIPK3 ENSG00000249096 CHRNA6 AL354836.1 POLR3D KCNH5 SLC22A25 AC127522.1 COL11A2 ENSG00000278572 AL353708.1 TACC2 ENSG00000257830 GPRC5D-AS1 CDS2
ADAM23 MT4 ARHGDIB GLUL STX10 ENSG00000232334 AP000350.5 CCNE1 ENSG00000233929 ENSG00000214559 CNOT11 CRIPTO RPL28 DZIP1L ZNF226 LINC00652 BTG3 ENSG00000255439 ENSG00000273340 PCF11 RNU4-32P TMEM164 MIR184 UGT8 TDRD3
TCF25 LOC101928622 GUCD1 PHACTR2 RNF19B CLVS1 C16orf95-DT FOXD3 CALHM3 ALDH1L1-AS2 AC008655.2 H2AC14 AP001062.1 KRT5 TRAJ7 ENSG00000215440 AC008878.4 MIR1915HG MTFR2 PLEKHH3 LOC105372441 AL139288.1 PMS2 ENSG00000236318 AL137127.1
BCKDHB PDPR TMEM98 GABPA SNORD38A ENSG00000259441 MMRN2 CLCN4 AL158151.3 NR4A3 CTBP1-AS CIMIP2B ZDHHC20P2 ZCCHC9 AC011479.3 STIM2 TMEM18 DLX4 ENSG00000264914 LINC00624 CHGA DNAJC7 TRAF7 FSTL5 SVOPL
PCDHA11 DESI1 ICA1 ZNF10 ENSG00000236437 FAM184B RDH14 ENSG00000236325 ENSG00000176378 DDR2 C3orf38 ENSG00000272724 ENSG00000230121 ACVR2B ZNF596 ENSG00000278217 FIGN LOC124900541 SEC61A2 ENSG00000259066 ZNF100 NRBF2 HORMAD2 MAGI1 LOC286177
FER1L6-AS2 SMAD3-AS1 LINC00870 ENSG00000260657 AL355075.4 DMAC2 HOXB8 CD34 SRARP ENSG00000262481 ARHGEF4-AS1 C22orf23 RN7SL165P ADAM9 PSMA5 HNRNPUL2 FAAH2 USP38 POC5 CDC42BPB PHLDA3 XG AKAP3 LINC02730 ESS2
LOC124904585 MT1IP BOP1 PEX5 MTX1 NIPSNAP1 MAPK8IP1 ENSG00000263017 DOK6 AC008736.2 A1CF WRNIP1 RPRML LRBA-AS1 CRYAB EID2B DYNC2LI1 CEP55 TSPAN15 HOXA10-AS ENSG00000279329 WFDC3 PAQR7 ZNF217 AL136295.2
CNOT9 ENSG00000253666 STARD13-AS QRICH1 ENSG00000276074 ALOX5 ENSG00000235497 TMEM167A GPR158 ENSG00000227508 AC040977.1 ENSG00000213790 TMEM253 SCT ENSG00000255606 HIVEP2 SLC35G3 SRSF12 C5orf58 PGK2 AL645608.1 GOLGA6L7 AL365273.1 DAPK3 ZNF609
GCOM1 PNPLA3 ARPC4 LOC107984851 HBZP1 MIATNB SRSF2 AHSG AC009951.5 DMGDH FAM20C ADCY10P1 HUNK AC127496.6 APOBEC1 DOP1A ECM1 TMEM106B NVL CYP7A1 RN7SL296P GXYLT1P6 MIR6744 TMTC3 ENSG00000237026
DUSP5 ENSG00000254332 FANCD2 PRR29-AS1 METRNL ITIH2 AC008622.2 SOD3 BMP3 ABHD8 SPATA32 ZNF837 ENSG00000268157 CTAGE12P HOXA4 ROR1 GCLC PRDM10-DT AC064801.1 NIPSNAP2 APLF GRAMD4 ATP4B ATP6AP1-DT ENSG00000260317
CIB2 RPN2 CHRNA3 EMILIN2 RASSF4 LINC01600 KBTBD6-DT LOC124904522 DNAAF5 FBXO21 ENSG00000225046 GPBP1L1 ENSG00000257763 TMEM221 ELF3 MIR4531 ENSG00000235587 TCF19 AP2M1 RPH3AL LOC105370489 AC073050.1 SEPTIN7-DT LINC00934 ENSG00000280139
SLC2A5 AC010185.1 SDHAF2 NEK4 PAOX RASEF PLEKHJ1 RSPO1 AL604028.1 AC005614.1 MOAP1 PPP1R12A AC093620.1 CELF6 AC025754.1 WDR44 ENSG00000273249 OTUD6B MPHOSPH6 TGM4 KCNK3 RNF8 GRHPR GPI RPS12P29
VTRNA1-3 TARDBP ZMYND15 HES1 SAXO6 WNT2B RBAK-RBAKDN AL031186.1 SNHG19 TSPAN17 ENSG00000264644 SNORA70J ENSG00000243810 SOX6 AL133304.3 FRMD8 FAM111B ENSG00000274272 ZDHHC1P1 DNAJA4 SOD2 SRP9 SLTM ZNF667-AS1 FIGNL2
ERI3-IT1 ENSG00000231471 ACOT6 POLA2 CCL2 SEC22B CELF4 ZNF462 TAFA2 AP001628.2 YIPF6 SEPTIN3 ENSG00000258595 FKBP5 GTF2A1L GNAL SMIM5 PRTG TRPC3 CIDEB ENSG00000245662 GART ENSG00000273142 FLNC SYNJ2
ENSG00000260342 TACR1 KCNK7 POC1B-GALNT4 PCDHAC2 SLC46A3 AC011484.1 PIWIL1 SYK KCTD19 ENSG00000224727 PTBP2 SARM1 POLR1B CEMP1 NUDT17 SOX21-AS1 SEMA6D RPTOR ENSG00000276949 LOC105373974 LINC01656 ENSG00000271086 SPPL2B ENSG00000226853
ENSG00000238249 IGSF21 ZNF680 NCAPD2P1 RNU6-1160P GOLIM4 AL162724.1 RBM18 PTGDS CROCC ENSG00000234695 POGLUT3 DUSP23 PSMB5 REN ENSG00000239809 ASB16-AS1 MIR6829 MTOR EIF2AK3 ENSG00000234177 RIPPLY2 AL450267.1 HTR7 GJA5
AC025287.2 AC004551.1 CDK8 NKX2-6 ENSG00000227203 TVP23C SMIM26 ENSG00000234595 CNOT7 AC008897.2 ZNF594 SLC60A2 GSTP1 RNF112 MRPS23 ENSG00000272145 ENSG00000272692 MED18 PRICKLE2-DT DSEL-AS1 PGBD4 ZNF337 ENSG00000257767 MARCHF10 LOC100507562
KIFC3 SAP25 ENSG00000271173 TPP1 ATP23 AC005544.1 TBCA LOC100128334 LIG3 ADAM28 AC097372.1 RN7SKP97 MXD3 TIMM13 ISM1 C1QTNF9B NAA50 RPL31P2 ENSG00000255780 BAG6 ENSG00000280338 ENSG00000254170 CCDC116 LOC124907890 ENSG00000271430
THBS4 MTND5P11 TCAM1P CNRIP1 IRAK4 MDFI CAPNS1 ENSG00000267265 GLRX5 ENSG00000213964 RAP2C RNU6-1148P FGFR4 ARHGAP36 ENSG00000265888 CDH9 COX8A CCDC169 CCDC42 PTPRE GNPNAT1 MPC1 AC023310.4 OR7E159P CYP51A1
ENSG00000224080 NEU3 TRPC6P5 ENSG00000261071 LYPD5 AC093159.1 RBM15-AS1 SLC6A17 ZNF8-DT FBXO34 LOC105369306 TUBA3FP ENSG00000232879 LINC02106 NEUROD2 LINC01582 ENSG00000223920 ENSG00000280046 MSRA AP1S3 MAPKAPK5-AS1 ATP5ME ENKD1 IRX1 RNU4-48P
RSRP1 WEE2-AS1 AC004233.1 ANGPTL8 ENSG00000242444 CHRNE DNM3 LOC105372253 ENSG00000254064 AL031432.3 DDI2 SPEN-AS1 DNAI4 TPSD1 LRCH2 ST6GALNAC3 ENSG00000258568 DNAH3 UBE4B DAO MIR125B1 LINC02541 C1orf146 ADAM12 FIS1
OBP2A FBXL18 PDE11A MIR548AU ENSG00000280717 FLJ16779 ENSG00000282907 OTUD1 AC027682.3 TUNAR RACK1 VPS13A ENSG00000258399 TUBA3C CERS6 AC114956.3 CYP2F1 SRPK3 EXTL2 GREP1 MAP3K9 AC026124.2 OAZ2 KIAA0040 NLRP3
GPR50-AS1 ENSG00000264538 AC004882.2 TEC IRF1 DDX50 SLC16A5 ITM2C DCTN1 RXYLT1 TOR2A AC091045.1 AC092119.2 AP000697.1 MCTP1 RNA5SP393 LRIG2-DT SLIT1 YJEFN3 ATP12A ENSG00000231362 NCOA1 UNC50 PLAC8 SLC25A14
MAOB NR1H3 IBA57-DT C14orf93 FOXRED2 CXCL3 THBS3-AS1 TSEN34 ARL14EPL AC005921.2 OSBPL3 OLIG1 MLEC SYNE1 CYP51A1-AS1 CANX AC009522.1 CDA DACT3-AS1 FOXP3 RNU1-93P JTB NOVA2 NTHL1 CALCA
MMGT1 ENSG00000232815 GHRL ENSG00000279884 NKAIN4 ZDHHC6 ZNF529 ENSG00000120341 FAM219B SMARCAD1-DT ENSG00000234775 COL25A1-DT ATF6-DT ENSG00000238344 HHATL DTD2 EIF4ENIF1 ALPG SLC1A2 ENSG00000266994 INVS BUB1 ETV3 ARL4D LGALS8
NPHS2 CDH6 AC006111.2 PI4KB TRAPPC6B KCNH8 HOMEZ AC097724.1 PRR16 PEDS1-UBE2V1 SASS6 MTSS1 ZAP70 ENSG00000263293 DLG4 CNN3 ENSG00000234521 TSC22D1 MRPL36 KRTAP10-12 TTK AC022154.1 NT5C1A AC114737.3 LINC01767
MT-TK ENSG00000257920 BECN1 PYGL CA8 CCDC83 AC009407.1 CREB1 SYSRN ZNF527 FGF14-AS2 LINC02048 AL031275.1 RNU6-927P TRIM74 NSMAF UBE3B MAD1L1 AC022188.1 SLC67A1 ENSG00000279785 BTN2A2 FRAS1 PTPN7 LINC02432
RNU6-287P INTS11 VWA5B1 RASL10B RSPH3 ENSG00000225193 WDFY3 HSPB1 THAP4 PKD1P3 CDHR4 GSX1 ANTKMT PBX1 MACC1 ENSG00000248334 ENSG00000269540 BCL7C LEFTY2 AC243965.2 IL1RAPL2 LINC03052 ZSCAN16-AS1 ENSG00000258465 MYCNOS
ENSG00000204860 KRTAP13-3 DCUN1D2 MSL2 LOC107985101 ACMSD ZNF419 AL592166.1 ALG12 HDAC2 SYNJ2BP UNC5A CNPY1 FAM78B AC117394.2 SMC1B ENSG00000277072 LINC00540 SPATA2L ATXN1L PTP4A1 AHCYL2 SLC9A5 ENSG00000267416 ASTILCS
IL34 AL359915.1 MIR324 MAP7 ULBP1 ENSG00000232065 RCHY1 TOX4 ENSG00000278997 AC079174.1 C1QTNF2 BARHL1 SLC3A1 AP001363.1 BMS1 FN3KRP TEX30 CCDC149 NPLOC4 AC011897.1 ENSG00000263709 CAMK1D TIAF1 ADAM18 GNAT2
ZCCHC24 DLX2-DT PGAP1 CATIP-AS1 USP45 COX7C ENSG00000172148 SORCS1 MAPK1 AC096677.2 CD93 MIR4520-2 PLXNB1 SERPINF2 NEURL1 RNF149 PRSS21 SEMA3F NUMBL RPL24P4 VTA1 ERBB3 ARL1 LOC105374328 AC010735.2
AC079598.1 DOCK1 GADL1 SNX5 KCMF1 PCP4L1 ENSG00000279602 DSCC1 ITPRID1 LYSMD2 APLNR GZF1 AL451069.2 AC005224.1 ENSG00000272969 POLE4 C1RL RWDD3 SART3 RPS26P59 BTBD8 SNORD36A TGFB2 MRPS2 AC093503.1
LINC01433 MIR495 LHX1-DT AC027682.2 AC008735.4 TFCP2 ULK2 ALKBH3-AS1 MCTP2 RTL8B PLEKHA6 TMUB1 ENSG00000230521 XRCC4 SAILR LMO7 RNU6-1163P GSN AC090360.1 YIF1A NDUFC2 SHLD1 AP001267.4 ZNF483 MRTO4
MIR640 CNTN1 RPL15P13 MTNAP1 CACHD1 LDLRAD4 PNO1 TRAM2-AS1 TMEM245 AGPAT4-IT1 PLEKHG4 AC125494.1 CHL1 AL590302.1 PNISR LOC100422519 AL513523.4 TIMM29 PCDH1 SLC39A5 ENSG00000258411 AC110769.2 ENSG00000271664 GLUD1 ENSG00000229485
TRAM1 LINC01518 ENSG00000262097 TOP1 MTMR2 LINC02003 ENSG00000230695 ALPL RDH10-AS1 ENSG00000254061 POLR3C LINC00467 EMC10 BLZF1 NOTCH4 AC008764.6 H2AC12 RAB17 CDH10 NOS1 CERS3 BGLAP FGF10 C9 ZDHHC7
MIR3939 RGL1 ENSG00000277502 CES3 AGXT2 ENSG00000279119 MYO5C MIA3 SERPINA1 COLEC12 ENSG00000250634 NR2C2AP KIAA2013 EEPD1 PSMB8 AC009065.5 DNAJC5G C8orf34 ENSG00000227295 COPS8-DT CDYL-AS1 RSAD1 AC010536.2 TCF7 EHBP1L1
ENSG00000221990 CD27 CST12P ENSG00000267552 IL17RE IFI27L1 ENSG00000215840 AC093799.1 ENSG00000253535 LINC00706 PRELID1P1 AC084346.1 PPM1N LINC00662 OSBP FAM111A-DT NOL11 LINC01090 USP21 GSE1 CTNND1 SERPINB6 DEMA1 PDCL3 ENSG00000264176
AL359711.2 SEMA3B PLA2G12A GPX1 IRGC SOX10 RPL13P5 ENSG00000255136 LYRM9 PHACTR2P1 ASGR1 ENSG00000272869 RPL8P4 RIPK2 GORAB AC069185.1 CD46P1 GADD45A MATN3 TBC1D31 LOC102724560 CFAP61 UBE2E1 TOP2A MBNL3
AC104389.5 ENSG00000268140 IFI16 SDR39U1 FAM9B ADGRE1 APOOL AL136301.1 HES4 ENSG00000226964 SAP18 MIR302D AL645941.1 SMARCD2 B3GALT9 MAPK6-DT HACD2 CTNNBIP1 CTAGE11P RABEPK B3GNT7 SERTAD1 AC087289.2 KSR2 FABP6
PSMB8-AS1 EVA1A-AS PEX2 SH2B1 LINC01359 ELAVL1 KHDRBS2 HCK AXDND1 ACY1 AL357558.1 AL355102.5 KRAS GPC6 AEBP2 ENSG00000234961 ZNF556 DBP MRPL22 PCLAF PELI1 FBXL17 MIS18A ENSG00000267179 UGT1A6
ENSG00000263370 SNORA73A PRKCE DNAI3 ENSG00000171714 LINC02643 TMTC4 SYNE3 SRP14-DT CSNK2A1 KIAA1671-AS1 SLC25A42 DENND2C BTG1 AL391863.2 MEIS2 DNAAF8 POM121C ENSG00000257657 LOC105370969 ENSG00000249240 NMRAL1 DNAJB12 ENSG00000278901 ANKRD60
TACO1 POM121L13P ZFPM1-AS1 TSPAN7 ENSG00000234076 SPESP1 ENSG00000279748 TMA7B RP9 ZSCAN29 ETFBKMT AC239800.2 ARHGAP29 GPC1 IGFBP7 TDRD1 RPL21 TRBV8-1 PRR13 GSPT1 CDK2 NDUFA3 ENSG00000248235 AP001893.3 PITX3
NPB SLC44A3 MYCT1 RRAS2 ECI1 MIR5691 SLC17A9 LINC-PINT KLK7 SPINT1-AS1 IHO1 TTC21A MAFG TMEM44 AC092756.1 ADGRB3 IMPACT PPP1R35-AS1 VEGFA GGPS1 COL17A1 AL080317.1 EIF5B ENSG00000228897 ENSG00000268163
CFAP69P1 ENSG00000224097 ENSG00000214975 FBXO3 ELAC2 TRIM38 RNU1-8P ENSG00000253196 ASCL5 LINC02909 NACA RPS2P6 ZFPM2 GYG2P1 FBXO32 TXNDC5 ZNF696 RNU6-923P ELOVL2 ENSG00000256044 AL109954.1 PPT1 HR ABHD17C LINC00523
CYBA ANKS4B ENSG00000250256 AL807752.2 SLC75A1 CTPS2 LINC01504 ZBTB37 ENSG00000260572 MORC1 QPCT SLC5A11 FOXJ1 PALLD ENSG00000262728 CAMK2N2 AC114488.3 CASC11 GATM GID8 ENSG00000279369 PIP5K1C ENSG00000269172 ENSG00000279164 RNU6-378P
DTNA DMRTA1 IFIT3 ZNF519 TLR3 SLC22A1 ENSG00000230415 ENSG00000231100 GALR3 ENSG00000260848 NSD1 MEAK7 AC074135.2 PDZK1IP1 ATP5MC1 TCF21 AC093627.3 LOC101927687 RPS2P17 TAS2R12P PEX26 AP000781.1 SEZ6L RPL27A PDLIM3
ZNRF3 DBNDD1 SLC11A2 PCDH10 CENPBD1P AUP1 PKD1P6 ENSG00000239455 AC020765.2 TAOK3 PRKAA2 RBM27 RUNDC1 YY1AP1 AC010618.2 ADAM3A SLC4A2 GPSM3 MTA1 ITCH GPSM2 ENSG00000254233 AL139142.1 PRF1 ENSG00000231236
KCNK4-CATSPERZ TNFRSF4 CENPN ACO2 CT66 IGF2BP2-AS1 MMP9 CIMIP2C LOC124904695 PRRX2-AS1 ENSG00000254450 ENSG00000259565 AC025280.1 ENSG00000063587 ENSG00000260668 GATA5 ZBTB16 LOC124904154 CYP7B1 ENSG00000229358 MIR3926-2 ENSG00000213073 DTNB ENSG00000275157 ADH6
MIR5708 DFFB TBXAS1 LINC00853 AL359397.1 ENSG00000234026 NETO2 ARFGAP1 INHBC PHYKPL ENSG00000227604 SNORD2 CES1 ZNF69 SEPTIN9 RDH5 RRM2B MTMR14 AL162595.2 RN7SL484P AC051619.6 OR10G7 RNU6-877P CU104787.1 ENSG00000247324
CD14 ENSG00000235308 ROCK1P1 ZNF8-ERVK3-1 PLCG1-AS1 ENSG00000250400 LINC02388 SNORD114-28 METTL17 AAAS OXLD1 SULT4A1 ENSG00000254635 AC011479.2 ADCY9 PTCH2 ENSG00000271538 AC008895.1 SBSN ENSG00000225969 RSF1 UBE2E3 ENSG00000274269 ZNF473-AS1 ENSG00000253382
ATP1B1 COX8CP1 L3HYPDH MTRES1 ENSG00000266013 AL512288.1 ENSG00000254013 PSMG3 CYTH3 RALGAPA1P1 MED25 BACC1 SCARB2 ENSG00000249079 AL583722.2 ARHGEF10 AC018695.6 WNK1 AC007637.1 ENSG00000279699 CCDC120 ENSG00000253633 AC064834.1 GLIS2 ENSG00000215368
ENSG00000259217 FBXO39 KIAA1191 ENSG00000255968 ENSG00000272967 AURKB ACSL1 ZNF362 SLC25A36 ENSG00000283577 SUSD3 SSC4D EIF3K SUN3 MATR3 KIDINS220 MYG1 ANKEF1 B3GALNT2 ZNF540 TNFRSF1B TOB2 MAP1LC3A CACNG4 UTP14A
ZNF292 MTRF1L LOC101929460 LINC02746 ENSG00000253072 TMEM274P RFX2 TPD52 TANGO6 AC139887.1 EDC4 AMBRA1 LY6D ENSG00000229520 MIR6090 PLEKHG2 DHRS11 CELSR1 ITIH4 DRC10 LCLAT1 AGBL5-AS1 ENSG00000218586 GREB1 GNPTG
RFX1 ENSG00000258168 ADAD2 HID1 FGB GTF2H4 AL136309.4 TTYH1 RPL8P5 LOC283299 TAF1C SZT2-AS1 TTYH2 HSPB2-C11orf52 ATP4A ZNF75D SGTB WDR36 ANPEP MANEA ZNF775-AS1 AHCYP4 SCARA3 CEBPA RXFP3
NOA1 GSTK1 CROCCP1 RNU5F-2P SCEL ZCCHC10P1 LOC105372126 DNAJA2 SDC3 LINC01629 AC006547.2 MEX3B DUSP13B IRF2 CGB7 CALML4 B3GALT1-AS1 SLC12A5 LINC01979 RNU1-2 FAM171A1 HTR4 ZNF114 RGS3 TXNIP
ZNHIT2 PLPPR2 SPMAP2 AL133467.2 AL590787.1 AL157371.1 PTH1R KLF4P1 CDKN1A SMC4 BEST3 ENSG00000236021 ENSG00000270775 KDM5B MTHFSD WARS2 STXBP5L PPP3CC METTL3 TENM2 ZNF106 CNIH1 PABPC1 RN7SL1 ENSG00000283485
CSAG1 STX18-AS1 CIC KCNB1 GCK OPA3 SINHCAF CEBPA-DT DNASE1L2 CHAMP1 ENSG00000186301 LINC02682 SCRT1 LOC100128362 ENSG00000249540 AC124290.2 GAPDH AZIN1 SNRPB2 CCDC112 LOC124900372 SCGB1D2 INO80B-WBP1 EDEM3 TMEM187
OSBPL5 KCNV1 SLC10A7 PPCDC CEP15 NPL ENSG00000267174 MPV17 ENSG00000250562 ZNF770 HOXB6 GNG7 SPCS2 TRPM4 MYH16 AC011445.1 Z93930.3 SMAD4 TTPAL AC009119.2 CDC42BPA UBE2Q2 HLX-AS1 MAP2K5 DCXR-DT
HDHD5 ARPC5L ENDOG SMC3 GSAP LINC00165 AC099811.5 RPL37A-DT ENSG00000265818 SERPINA5 SPMIP8 LOC122526780 AC015936.2 TRHDE FSIP1 MRPL47 PIEZO1 PRXL2B ENSG00000257052 AC104564.2 MASTL BMP8A DIS3L2 KCP AC018521.6
ENSG00000242073 LARP1BP1 MSANTD2 AFDN CHADL AL355314.1 U62317.1 AC026369.2 STAU2 MKRN1 MYL9 ENSG00000267518 FBXL8 ENSG00000250815 DAP3 CUL4A EXOSC4 EID2 GP2 ENSG00000258210 CLCN1 SPMIP10 SIDT2 AC245014.3 MRPL49
IRAK1 ENSG00000232044 ANXA4 ZNF853 CRLF2 LINC03011 IFITM1 DENND5B CAMK2A ABHD17A DPCD RNF38 HECW1 AL158166.1 ENSG00000270614 NR2F6 CRB1 HLA-DRA RBPMS SNRPD2 ENSG00000225511 C1orf159 HDAC7 ENSG00000248128 TMSB15A
ACER1 GCSHP2 ENSG00000228201 AC128687.2 EVX1-AS IQSEC3 AAR2 POLE3 ZNF470-DT ZNF503 RN7SKP22 BEX3 SLC35A3 EEF1G INSIG1-DT LRRC73 WDR93 STARD6 SRD5A2 AC064805.1 SERPINA6 ZSWIM6 ELOF1 L3MBTL2 CHMP1B
LENG9 ELAPOR1 TRIM27 SEC61G-DT TNFRSF25 ENSG00000269646 ANO2 ENSG00000181222 LOC124900455 ARLN NBPF1 RN7SL546P DDX20 CAPN10-DT ZNF549 DNAJB5 ICAM1 CAMSAP1 GNMT PCDHB14 RNU6-610P SPATA1 ACADS LRFN3 ENSG00000224458
CHD6 AC005789.1 IDNK TMEM45B NLRC3 COPS5 DNAJA2-DT SERPINB1 ST7-OT4 ZDHHC4 LIN54 ENSG00000267583 NUDT22 SERPINA11 ENSG00000277013 ESRRB RILPL1 AC005972.1 ZNF528 HAUS5 AC079949.2 SNORD59A LHFPL6 ZNG1F ZFP3-DT
EBAG9P1 SLC25A16 RESF1 ENSG00000257718 CAPS2 SETD3 CKAP2L CNTROB ENSG00000228044 ZNF267 SATB2 AKR1B10 ENSG00000281501 MIR5696 TMEM233 REXO1 AC022784.6 AC015813.1 ENSG00000278951 SSH1 MIR4749 ENSG00000268643 PRR14L TMEM186 NFIA-AS1
EAPP ENSG00000277327 FICD LOC100533727 CES2 PSMD13 CFAP20DC DUSP11 ENSG00000236790 MIR1289-1 ENSG00000267282 ENSG00000232794 CREBZF EPHB3 LOC105379109 NUAK2 GNPAT ATG4B MOGS HS2ST1 AL139193.1 TMEM278 EIF2S3B AC004672.2 ERI3
ARHGAP30 SRF F2RL3 SKA3 IFT70B PPFIA3 RPL30 AC092675.1 VPS4B MINDY1 ENSG00000279619 MIR4437 KRT18P64 GET1 DNAAF6 STK35 SURF1 TTC34 DECR1 AC108681.1 POPDC3 ZNFX1 LINC01550 ABCF3 LINC01366
DDX41 MCHR2-AS1 SLC31A2 TOMM40L MIR124-1HG TMEM129 ATF4 STAG3L5P WDR25 MIR4462 ENSG00000251322 PGGT1B LINC01395 FAF2 APELA GEMIN2 H3C4 PPP1R3B ENSG00000258507 CREB3L1 IL7 LMAN1 PALD1 NELFE VEGFC
OTUD5 PLXNA3 ENSG00000264150 NEAT1 DDO CRYM RTL8A ENSG00000250762 IL1RAP RN7SL570P TLCD5 ENSG00000271938 NECAP2 RPL5P28 FZD6 HNRNPK MCAM TMEM69 ASIC3 ENSG00000273129 AL022313.4 MIR1193 AC005616.1 SLC71A2 ENSG00000280303
MRPL54 UPF3A ENSG00000223508 ATP1A1 MCCC1 MIR300 ENSG00000246560 RSRC1 LOC646665 AP001469.3 ENSG00000267314 ENSG00000235994 AP006587.1 CIB1 HAND1 LRRC37A17P KLF17 ATP2A2 NIF3L1 CCDC150 ELOVL4 ARL16 PDK1 BOLA3 MRPL12
ECHDC2 RPRD1B MAPK13 HMGA1 PXN MAPK3 CNPY2 SOX21 CPT1C ZNF577 ENSG00000280357 TTC31 PPT2-EGFL8 ZNF516-AS1 GXYLT1P7 ENSG00000244255 ENSG00000213184 NOMO2 ENSG00000259375 AC005609.2 AC034223.1 ALDH8A1 AXIN2 MIR6881 MAD2L1BP
MIR4482 TEAD4 ENSG00000272721 ENSG00000250039 PURA ENSG00000225914 ENSG00000260235 ENSG00000256030 MAGEA8 SRRM5 LDAH ENSG00000258503 CAPN1-AS1 COX20 ACRBP RAP2B COL25A1 AGBL1 NDUFA13 ENSG00000279601 PWP2 BIK ZSCAN32 ENSG00000187952 COPS7A
HAPLN3 CRTC3 NEFHP2 FAM241B GMPSP1 PANK2 HIF3A TMEM105 ENSG00000233058 ELP6 ENSG00000225530 ENSG00000214743 AOX1 ZNF345 AC106739.1 LDHB AC027335.1 LCT IGLL5 SAP30 TRIM67 ENSG00000276302 AC008608.2 TBILA ENSG00000226242
ENSG00000225387 PCSK1N APTR LINC01391 ENSG00000227014 ALPK2 NQO1 TBXA2R ENSG00000205360 NFIX CHD4 RPSAP17 ENSG00000196301 FSCN1 CCT6B MAEA ENSG00000235032 ENSG00000279322 ENSG00000257954 ORM1 AC006116.6 LOC101928893 PLD3 HYI AC098828.2
TRIM8 SIK3 KIAA2012 ZNF655 WNT5A-AS1 DYDC1 RNF175 AF121898.1 NPSR1 SDHD PCGF6 WDR55 FOXA3 SOX3 USP16 ADM5 LINGO1-AS3 ENSG00000278736 C18orf54 ENSG00000268744 CROCC2 AC021134.1 TMIGD3 CFAP95-DT LRRC34
RNY3P11 ENSG00000268575 CPPED1 MED29 SLC25A17 AC004231.3 C1orf198 IL6R-AS1 GPATCH3 RP2 METTL23 ABCG5 STPG3-AS1 ZNF773 ENSG00000242797 TRAM2 HACD1 UBFD1 WDR97 KDM2A ARHGAP5 GPR173 RPL9 HELQ CDH7
RHOBTB1 ZNF229 TRAC BDKRB2 POLD4 FPR1 RNU1-5P ENSG00000233915 AFF4-DT SPTB ENSG00000236542 ZNF557 ENSG00000236763 UBAC1 HERC1 ARHGEF4 RNU6-1236P ENSG00000227492 SCARF1 RNF7 PTPRM MTA3 TUFM INS-IGF2 SYCP3
COX5B SOWAHC ENSG00000227864 KIF15 AF111169.1 SH3TC1 PHKG1 RTRAF ENSG00000218986 ENSG00000216676 SCAND1 MIR219A2HG EEFSEC LRRK1 NAA25 BORCS5 ENSG00000279809 CAB39 RIBC2 ENSG00000237728 SUDS3 LOC105376314 SFMBT1 HSPA12A ZNF451
SAMD3 TBC1D13 PRSS22 MIR4322 ATG9A ENSG00000247570 MFAP4 RAD50 LINC02174 AC083900.1 STYXL1 PHF21A ENSG00000240477 ENSG00000197214 ZNF71 DSCR9 ADHFE1 NTS LOC124904634 HEATR5A SNHG32 C1orf226 ZNF25-DT MNX1 PAICS
LRRC27 ZNF768 LOC124903770 ENSG00000280168 LINC03017 KRABD1 ENSG00000251467 Z97192.1 ADAMTS20 ENSG00000262681 STAG2 GCC2-AS1 KXD1 KPNA6 ENSG00000259425 RNF130 CYP1A1 AC104532.2 FZD9 ENSG00000242411 ENSG00000259354 ZBTB2 RASSF3-AS1 CHCT1 TH
TDG AC068205.1 AC008734.2 RPL13 TMEM150C ENSG00000229303 PSMG2 DLG3 OTX1 TBC1D1 TRAIP AP001476.1 AC022364.1 AC007405.2 ENSG00000246095 TPPP3 OSGIN2 AC005746.1 AF129075.1 ENSG00000224888 AMDHD2 RAI1-AS1 PLBD1 NAGLU MTX2
ENSG00000223436 CNTNAP1 TIGD6 ENSG00000251405 MAP2K5-DT FGF7 ENSG00000223745 LPIN1 SQOR LOXL1 FUT9 SOX8 AC069213.1 PPIL4 ENSG00000266304 IGFBP3 WDR83 AC139887.4 C2CD2L NPPB MTX3 SF3B4 TTC6 METTL2A PTMS
VDAC1 SMARCC1 FAM86JP ENSG00000260702 H2AZ1 AL590235.1 FGR PEAR1 ENSG00000197744 MIR4715 H4C4 TEFM MIR339 SENP8 GJB3 ZNF283 ENSG00000203414 DRC1 ENSG00000274717 ZNF833P DTYMK AL445490.1 GAB1 EIF4E1B ARMC3
NUP153 AC039056.2 FOXL1 AC011466.1 MIR6823 OGA NUDT5 TRAPPC5 ENSG00000232202 LOC105369187 SMPD2 SELENBP1 DHX40 AC133550.3 LINC01739 CLEC16A CCDC92B ARL5AP3 CER1 PRPS2 XDH GORASP1 FTCD EGFR SMIM1
CDON MIR320A ENSG00000254151 PPIP5K2 ENSG00000259239 RNA5SP386 ENSG00000250282 ZMAT1 APOA2 SCAT8 STXBP5 DHRS7B TANC1 ENSG00000250316 ARG1 SH3D19 SHKBP1 IGHV3-23 ENSG00000176912 ENSG00000259555 ZNF576 LINC02583 STK4-DT UTP23 SMARCAL1
PNPLA6 TBC1D32 MTMR4 MIR6747 ADGRA2 LIM2 H3-3A ENSG00000112541 SEC63 AC008080.3 SPNS2 MT-ND5 ISL1 CSF2RBP1 AL137078.1 ORMDL1 LHX3 PAMR1 USP39 MORN5 TTLL12 NCOA5 ENSG00000273596 DDX59-AS1 MARF1
CRKL ENSG00000278200 AC007540.1 ENSG00000235351 AL353732.1 AL451137.2 RNVU1-27 EARS2 NAP1L3 SLC35D3 MIR4536-1 LASP1 PMS1 AC116025.2 RASSF5 CMC1 NELFA CALB1 TUBA1B BIN3 EEF2 CDK6-AS1 TIFAB-AS1 SNORD115-5 GRIK1
CRLF1 NEUID WNT4 LILRB1 ENSG00000234627 ZNF3 SNORA78 RAB13 SLC43A3 NAPRT ANKRD20A18P ENSG00000188850 RPL5 GUCA1A SSBP1 MRPL19 EFNA4-EFNA3 HSF1 LINC02212 SRXN1 ERCC6L2 UCK2 ZNF569 TIGD7 AC018755.1
SAXO5 SEL1L2 REM1 EI24 ITPR1 CRYBG1 ENSG00000267436 AC011601.1 FPGT-TNNI3K OGFOD3 OR7E156P ACSBG2 RNVU1-7 ENSG00000188223 AC009716.1 FBXO45 MYO18B ST6GALNAC5 CNTD1 HCN3 BPIFB4 IGHD7-27 KCNK18 AC005779.2 RNVU1-17
ENSG00000257379 IL4I1 ENSG00000213082 CBARP LINC01819 MOGAT2 SPACA5 DUS3L ENSG00000251670 NDUFC2-KCTD14 PCDHGA8 KBTBD6 ENSG00000226756 STAT4 AC015912.3 LOC105371559 LLPH GRIA4 LINC00937 BRSK1 ENSG00000215571 ENSG00000250339 KIFC1 RBPJ MC1R
CHURC1 NPEPPS COX10-DT DELE1 UBAP1L EIF4EBP2 KHDC1 METTL25 LINC02078 ZSCAN26 AACS CIPC MT-ATP8 RECQL PCDH18 AC018558.2 KLHDC2 ENSG00000236617 CLEC4E ENSG00000234648 DTNBP1 MKRN2OS ZDHHC12 NQO2-AS1 PCTP
ANKRD20A3P ENSG00000233928 GPX8 GLT8D2 MIS12 DDN-AS1 RNF34 AC144831.1 AC010834.1 ZNF561 SORCS3 ENSG00000247993 PODXL2 POU4F2 NPIPB2 RCAN3 ENSG00000220804 ELMOD1 H2AC10P ADARB1 NRG4 NHEJ1 GRM6 AC026202.2 TLE5
MUC6 IGHV3-63 CD63-AS1 P2RY1 CCDC17 AC004803.1 NKX3-2 EFR3B RNU7-140P MUSK AL162426.1 RAB4A BTN2A3P HUS1 EFCC1 PPM1B RNU6-759P SRR FBXO22 UBA1 RNU1-151P SMDT1 CEBPB-AS1 AL355803.1 MIR3141
ENSG00000273007 PKNOX2 AL133492.1 ARHGAP27P1-BPTFP1-KPNA2P3 FRG1CP CRACD GAS8-AS1 IFFO2 PABPC1L NKAIN3 VASP RHOT1 TMSB4X DNER AL157400.5 ENSG00000280028 E2F4 AC244453.2 SSBP2 HSPB6 SIPA1L3 ZNF597 MCEE ZC3H11A PLEKHN1
ACTR10 PRR5-ARHGAP8 AC069209.1 ENSG00000260282 RPL41 ENSG00000279174 CCL3-AS1 ENSG00000250357 LEMD1-AS1 SNORA50C MIR128-1 LINC00676 SNORD114-27 PRPF31 SLC29A2 ENSG00000243620 MIR3923 ITPR3 NUP93-DT SGCA MINDY2-DT MIR549A TCF7L2 TMEM235 EMD
AC133065.1 HMOX2 GPR37 AF129075.2 MIR3928
